# PROTEIN PHOSPHATASE TYPE 2A COMPLEX

Organism: Homo sapiens
Source: Enrichr library COMPARTMENTS Curated 2025
Set type: proteins located in a subcellular compartment
Resource: https://compartments.jensenlab.org/Search

Genes (17):
PPP2R5C, PPP2R1B, PPP2R3B, PTPRA, PPP2R5D, PPP2R2B, PPP2CB, PPP2R5B, PPP2CA, PPP2R2A, PPP2R5E, PPP2R5A, PPP2R2C, PPP2R1A, NKD1, PPP2R2D, PPP2R3A
